# increased circulating threonine level

Organism: Mus musculus
Source: Mouse Genome Informatics, Mammalian Phenotype annotations of single-gene genotypes

increase in the amount per unit of blood of threonine (2-amino-3-hydroxybutyric acid), a polar, uncharged, essential amino acid found in peptide linkage in proteins

Genes whose perturbation gives this phenotype (2):
- Slc38a3 (solute carrier family 38, member 3): Slc38a3<m1Ingm>/Slc38a3<m1Ingm> PMID:26490457
- Tdo2 (tryptophan 2,3-dioxygenase): Tdo2<tm1Tnak>/Tdo2<tm1Tnak> PMID:19323847

Identifier: MP:0030703
Synonyms: hyperthreoninaemia; hyperthreoninemia
Parent terms: is a increased circulating amino acid level; is a increased threonine level; is a abnormal circulating threonine level
